Set: RPLP1
Species: Homo sapiens
Database: Enrichr library huMAP
Set type: proteins that physically interact with the named protein or belong to its complex
Resource: http://proteincomplexes.org/

Genes (79):
- ATP5F1A (ATP synthase F1 subunit alpha)
- EBNA1BP2 (EBNA1 binding protein 2)
- EEF1A1 (eukaryotic translation elongation factor 1 alpha 1)
- EEF1G (eukaryotic translation elongation factor 1 gamma)
- EEF2 (eukaryotic translation elongation factor 2)
- EIF2S1 (eukaryotic translation initiation factor 2 subunit alpha)
- EIF3B (eukaryotic translation initiation factor 3 subunit B)
- FAU (FAU ubiquitin like and ribosomal protein S30 fusion)
- FBL (fibrillarin rRNA 2'-O-methyltransferase)
- HADHA (hydroxyacyl-CoA dehydrogenase trifunctional multienzyme complex subunit alpha)
- HNRNPU (heterogeneous nuclear ribonucleoprotein U)
- MYH7B (myosin heavy chain 7B)
- NACA2 (nascent polypeptide associated complex subunit alpha 2)
- NAP1L1 (nucleosome assembly protein 1 like 1)
- NAP1L4 (nucleosome assembly protein 1 like 4)
- NOP10 (NOP10 ribonucleoprotein)
- NOP58 (NOP58 ribonucleoprotein)
- NUCLEOLIN (nucleolin multifunctional protein)
- PABPC1 (poly(A) binding protein cytoplasmic 1)
- PES1 (pescadillo ribosomal biogenesis factor 1)
- PWP1 (PWP1 homolog, endonuclein)
- RPF2 (ribosome production factor 2 homolog)
- RPL10 (ribosomal protein L10)
- RPL10A (ribosomal protein L10a)
- RPL11 (ribosomal protein L11)
- RPL12 (ribosomal protein L12)
- RPL13 (ribosomal protein L13)
- RPL14 (ribosomal protein L14)
- RPL15 (ribosomal protein L15)
- RPL18 (ribosomal protein L18)
- RPL18A (ribosomal protein L18a)
- RPL21 (ribosomal protein L21)
- RPL23 (ribosomal protein L23)
- RPL23A (ribosomal protein L23a)
- RPL24 (ribosomal protein L24)
- RPL27 (ribosomal protein L27)
- RPL27A (ribosomal protein L27a)
- RPL29 (ribosomal protein L29)
- RPL3 (ribosomal protein L3)
- RPL30 (ribosomal protein L30)
- RPL31 (ribosomal protein L31)
- RPL32 (ribosomal protein L32)
- RPL34 (ribosomal protein L34)
- RPL36 (ribosomal protein L36)
- RPL37A (ribosomal protein L37a)
- RPL39 (ribosomal protein L39)
- RPL4 (ribosomal protein L4)
- RPL6 (ribosomal protein L6)
- RPL7 (ribosomal protein L7)
- RPL7A (ribosomal protein L7a)
- RPL9 (ribosomal protein L9)
- RPLP0 (ribosomal protein lateral stalk subunit P0)
- RPLP2 (ribosomal protein lateral stalk subunit P2)
- RPS10 (ribosomal protein S10)
- RPS13 (ribosomal protein S13)
- RPS14 (ribosomal protein S14)
- RPS15A (ribosomal protein S15a)
- RPS16 (ribosomal protein S16)
- RPS18 (ribosomal protein S18)
- RPS19 (ribosomal protein S19)
- RPS20 (ribosomal protein S20)
- RPS23 (ribosomal protein S23)
- RPS25 (ribosomal protein S25)
- RPS26 (ribosomal protein S26)
- RPS27A (ribosomal protein S27a)
- RPS3 (ribosomal protein S3)
- RPS3A (ribosomal protein S3A)
- RPS4X (ribosomal protein S4 X-linked)
- RPS5 (ribosomal protein S5)
- RPS6 (ribosomal protein S6)
- RPS7 (ribosomal protein S7)
- RPS8 (ribosomal protein S8)
- RPSA (ribosomal protein SA)
- RRP15 (ribosomal RNA processing 15 homolog)
- SLC25A5 (solute carrier family 25 member 5)
- SLC25A6 (solute carrier family 25 member 6)
- SRPK1 (SRSF protein kinase 1)
- SRPK2 (SRSF protein kinase 2)
- YBX1 (Y-box binding protein 1)
